Set: MP:0004939 abnormal B cell morphology
Species: Mus musculus
Database: Enrichr library MGI Mammalian Phenotype 2017
Set type: genes associated with a phenotype

Genes (21):
- B3gnt5 (UDP-GlcNAc:betaGal beta-1,3-N-acetylglucosaminyltransferase 5)
- Bcl2l11 (BCL2 like 11)
- Bmf (BCL2 modifying factor)
- Cd3e (CD3 antigen, epsilon polypeptide)
- Cd79a (CD79A antigen (immunoglobulin-associated alpha))
- Cd81 (CD81 antigen)
- Cd83 (CD83 antigen)
- Cyld (CYLD lysine 63 deubiquitinase)
- Fas (Fas cell surface death receptor)
- Flt3 (FMS-like tyrosine kinase 3)
- Igh-J (immunoglobulin heavy chain, joining region)
- Igll1 (immunoglobulin lambda-like polypeptide 1)
- Jak3 (Janus kinase 3)
- Lyn (Lyn proto-oncogene, Src family tyrosine kinase)
- Ncoa3 (nuclear receptor coactivator 3)
- Pfdn1 (prefoldin 1)
- Ptpn22 (protein tyrosine phosphatase, non-receptor type 22 (lymphoid))
- Rag2 (recombination activating gene 2)
- Sash3 (SAM and SH3 domain containing 3)
- Cd36 (CD36 molecule)
- Xrcc6 (X-ray repair cross complementing 6)
